spermatheca (part 2 of 2)
Caenorhabditis elegans, Alliance of Genome Resources curated wild-type expression

an accordion-like tube that contains sperm and is the site of oocyte fertilization.

Identifier: WBbt:0005319
Parent terms: is a hermaphrodite-specific anatomical entity; part of hermaphrodite gonad
Child terms with annotated genes: anterior spermatheca (1)

Genes expressed here, continued:
- rab-1: (Nematoda Life Stage, in situ reporter) PMID:15338614
- clhm-1: (Nematoda Life Stage, in situ reporter) PMID:23884934
- mbf-1: (Nematoda Life Stage, in situ reporter) PMID:22901814
- nlp-19: (Nematoda Life Stage, in situ reporter) PMID:11717458
- sel-10: (Nematoda Life Stage, in situ reporter) PMID:17626846
- lir-3: (Nematoda Life Stage, in situ reporter) PMID:17244357
- manf-1: (L4 larva Ce, in situ reporter) PMID:30147641; (Nematoda Life Stage, in situ reporter) PMID:29497057
- pad-1: (Nematoda Life Stage, in situ reporter) PMID:15338614
- F20D6.11: (Nematoda Life Stage, in situ reporter) PMID:15338614
- C38H2.2: (Nematoda Life Stage, in situ reporter) PMID:15338614
- pfn-2: (Nematoda Life Stage, immunohistochemistry) PMID:16317718
- tag-77 (FYVE, RhoGEF and PH domain-containing protein tag-77): (Nematoda Life Stage, in situ reporter) PMID:19540360
- rund-1: (Nematoda Life Stage, in situ reporter) PMID:24698274; (Nematoda Life Stage, in situ reporter) PMID:15338614
- gon-1: (Nematoda Life Stage, in situ reporter) PMID:15338614
- tre-4: (Nematoda Life Stage, in situ reporter) PMID:15338614; (Nematoda Life Stage, in situ reporter) PMID:23312285
- unc-44: (embryo Ce, expression assay) PMID:28087624; (larva Ce, expression assay) PMID:28087624
- rer-1: (adult Ce, in situ reporter) PMID:20226563; (larva Ce, in situ reporter) PMID:20226563; 1 more
- hlh-30: (Nematoda Life Stage, in situ reporter) PMID:24882217
- sup-24: (L4 larva Ce, in situ reporter) PMID:27560950; (adult Ce, in situ reporter) PMID:27560950
- srp-6: (Nematoda Life Stage, in situ reporter) PMID:17889653
- drr-2: (Nematoda Life Stage, in situ reporter) PMID:20456299
- stim-1: (Nematoda Life Stage, in situ reporter) PMID:16966474
- ost-1 (Kazal-like domain-containing protein;SPARC): (Nematoda Life Stage, in situ reporter) PMID:11997343
- lin-29: (Nematoda Life Stage, in situ reporter) PMID:17244357
- pes-8: (Nematoda Life Stage, in situ reporter) PMID:8364222
- unc-64: (Nematoda Life Stage, in situ reporter) PMID:9614171; (Nematoda Life Stage, immunohistochemistry) PMID:9614171
- sca-1: (Nematoda Life Stage, in situ reporter) PMID:11559701
- catp-5: (Nematoda Life Stage, in situ reporter) PMID:29547664
- ins-18: (Nematoda Life Stage, in situ reporter) PMID:23539137
- nid-1: (Nematoda Life Stage, immunohistochemistry) PMID:11071916
- pck-2: (Nematoda Life Stage, in situ reporter) PMID:15338614
- vps-37: (Nematoda Life Stage, in situ reporter) PMID:15338614
- lin-12: (Nematoda Life Stage, expression assay) PMID:35966394; (Nematoda Life Stage, in situ reporter) PMID:8647389
- ina-1: (L4-adult lethargus Ce, in situ reporter) PMID:32550338; (L4.4 larva Ce, in situ reporter) PMID:32550338
- ptb-1: (Nematoda Life Stage, in situ reporter) PMID:15338614
- mbl-1: (Nematoda Life Stage, expression assay) PMID:38134228
- ubq-2: (Nematoda Life Stage, in situ reporter) PMID:7556908
- msp-152: (Nematoda Life Stage, immunohistochemistry) PMID:15975936
- atg-9: (Nematoda Life Stage, expression assay) PMID:34799570
- bus-18: (Nematoda Life Stage, in situ reporter) PMID:19035336
- R07E5.7: (Nematoda Life Stage, in situ reporter) PMID:15338614
- Y37E11B.5: (Nematoda Life Stage, in situ reporter) PMID:15338614
- srf-3: (Nematoda Life Stage, in situ reporter) PMID:15123614
- spc-1: (L4 larva Ce, expression assay) PMID:30091661; (adult Ce, expression assay) PMID:30091661
- mlck-1: (Nematoda Life Stage, in situ reporter) PMID:30088798; (Nematoda Life Stage, expression assay) PMID:30088798
- wnk-1: (Nematoda Life Stage, in situ reporter) PMID:17596296
- arr-1: (Nematoda Life Stage, in situ reporter) PMID:15338614
- msp-71: (Nematoda Life Stage, immunohistochemistry) PMID:15975936
- pix-1: (Nematoda Life Stage, in situ reporter) PMID:19540360
- msp-33: (Nematoda Life Stage, immunohistochemistry) PMID:15975936
- mett-10: (Nematoda Life Stage, in situ reporter) PMID:19596901
- clh-1: (Nematoda Life Stage, in situ reporter) PMID:11078724
- seu-1: (Nematoda Life Stage, in situ reporter) PMID:17716643
- nmy-1 (Myosin-11): (Nematoda Life Stage, in situ reporter) PMID:15338614
- F23F1.5: (Nematoda Life Stage, in situ reporter) PMID:15338614
- cnb-1: (Nematoda Life Stage, in situ reporter) PMID:12221132; (Nematoda Life Stage, immunohistochemistry) PMID:12221132
- msp-58: (Nematoda Life Stage, immunohistochemistry) PMID:15975936
- mir-58.1: (all stages Ce, in situ reporter) PMID:20226079
- ncr-2: (Nematoda Life Stage, in situ reporter) PMID:15509773
- tyra-3: (Nematoda Life Stage, in situ reporter) PMID:21412235
- ced-12: (Nematoda Life Stage, in situ reporter) PMID:15338614
- oga-1: (Nematoda Life Stage, in situ reporter) PMID:20576486; (Nematoda Life Stage, in situ reporter) PMID:15338614
- nas-19: (Nematoda Life Stage, in situ reporter) PMID:20109220
- smim-14: (Nematoda Life Stage, in situ reporter) PMID:24098140
- glb-18 (Globin domain-containing protein): (Nematoda Life Stage, in situ reporter) PMID:15338614
- nra-4 (Nicotinic receptor-associated protein 4): (Nematoda Life Stage, in situ reporter) PMID:15338614
- lev-11: (Nematoda Life Stage, immunohistochemistry) PMID:15064356
- rle-1: (Nematoda Life Stage, in situ reporter) PMID:15338614
- dog-1: (Nematoda Life Stage, in situ reporter) PMID:15338614
- myrf-1: (Nematoda Life Stage, in situ reporter) PMID:21989027
- sup-37: (Nematoda Life Stage, in situ reporter) PMID:22542967
- ept-1: (Nematoda Life Stage, in situ reporter) PMID:15338614
- pals-26: (Nematoda Life Stage, in situ reporter) PMID:15338614
- clh-5: (Nematoda Life Stage, in situ reporter) PMID:15338614
- cdkr-3: (Nematoda Life Stage, in situ reporter) PMID:17244357
- sft-4: (Nematoda Life Stage, immunohistochemistry) PMID:29643117; (Nematoda Life Stage, in situ reporter) PMID:29643117
- tag-123: (Nematoda Life Stage, in situ reporter) PMID:15533247; (Nematoda Life Stage, in situ reporter) PMID:15338614
- hsp-16.2: (Nematoda Life Stage, immunohistochemistry) PMID:11001875
- swm-1: (Nematoda Life Stage, expression assay) PMID:30470702
- memo-1: (adult Ce, in situ reporter) PMID:28085666
- rpl-34: (Nematoda Life Stage, in situ reporter) PMID:15338614
- madd-2: (Nematoda Life Stage, in situ reporter) PMID:15338614
- nlp-27: (Nematoda Life Stage, in situ reporter) PMID:11717458
- egli-1: (Nematoda Life Stage, in situ reporter) PMID:15533247
- obr-4: (Nematoda Life Stage, in situ reporter) PMID:15338614
- msp-63: (Nematoda Life Stage, immunohistochemistry) PMID:15975936
- T15B7.15: (Nematoda Life Stage, in situ reporter) PMID:20430011
- let-502: (Nematoda Life Stage, expression assay) PMID:30088798
- egl-44: (Nematoda Life Stage, in situ reporter) PMID:23586691
- abtm-1 (ABC transmembrane type-1 domain-containing protein;Iron-sulfur clusters transporter ABCB7, mitochondrial): (Nematoda Life Stage, in situ reporter) PMID:21464130
- T04A6.2 (Proton_antipo_M domain-containing protein): (Nematoda Life Stage, in situ reporter) PMID:15338614
- unc-85: (Nematoda Life Stage, expression assay) PMID:38608859
- lim-9: (Nematoda Life Stage, in situ reporter) PMID:17761533
- inx-12: (Nematoda Life Stage, in situ reporter) PMID:19621339
- acl-8: (Nematoda Life Stage, in situ reporter) PMID:15338614
- sams-5: (Nematoda Life Stage, in situ reporter) PMID:15338614
- tag-52: (Nematoda Life Stage, in situ reporter) PMID:19540360
- ceh-14: (Nematoda Life Stage, in situ reporter) PMID:23608457; (Nematoda Life Stage, in situ reporter) PMID:17244357; 1 more
- nlp-20 (Neuropeptide-Like Protein): (Nematoda Life Stage, in situ reporter) PMID:11717458
- mig-38: (Nematoda Life Stage, in situ reporter) PMID:22732572; (Nematoda Life Stage, in situ reporter) PMID:15338614
- ins-17 (Insulin-like peptide 17): (Nematoda Life Stage, in situ reporter) PMID:23539137
- msp-78: (Nematoda Life Stage, immunohistochemistry) PMID:15975936
- tps-1: (Nematoda Life Stage, in situ reporter) PMID:33673074
- ehbp-1: (Nematoda Life Stage, in situ reporter) PMID:20573983
- upp-1: (Nematoda Life Stage, in situ reporter) PMID:19645718
- msp-42: (Nematoda Life Stage, immunohistochemistry) PMID:15975936
- msp-56 (Major sperm protein 10/36/56/76): (Nematoda Life Stage, immunohistochemistry) PMID:15975936
- iff-2: (Nematoda Life Stage, in situ reporter) PMID:11997343
- Y54F10AL.1 (GDT1 family protein): (Nematoda Life Stage, in situ reporter) PMID:15338614
- mboa-7: (Nematoda Life Stage, in situ reporter) PMID:18094042
- let-7: (Nematoda Life Stage, in situ reporter) PMID:18981266
- num-1: (Nematoda Life Stage, in situ reporter) PMID:18493060
- C23H4.6: (Nematoda Life Stage, in situ reporter) PMID:15338614
- mrpl-16: (Nematoda Life Stage, in situ reporter) PMID:15338614
- nhr-207: (Nematoda Life Stage, in situ reporter) PMID:20460175; (Nematoda Life Stage, in situ reporter) PMID:17244357
- ergo-1: (Nematoda Life Stage, expression assay) PMID:36790166
- Y56A3A.22: (Nematoda Life Stage, in situ reporter) PMID:33547005
- pmr-1: (Nematoda Life Stage, in situ reporter) PMID:15670846
- adm-4 (Disintegrin and metalloproteinase domain-containing protein 17 homolog): (Nematoda Life Stage, in situ reporter) PMID:16197940
- rps-17: (Nematoda Life Stage, in situ reporter) PMID:15338614
- msp-50: (Nematoda Life Stage, immunohistochemistry) PMID:15975936
- catp-7: (Nematoda Life Stage, expression assay) PMID:29547664
- msp-81: (Nematoda Life Stage, immunohistochemistry) PMID:15975936
- frk-1: (Nematoda Life Stage, in situ reporter) PMID:26358719
- djr-1.2: (Nematoda Life Stage, in situ reporter) PMID:22523093; (Nematoda Life Stage, in situ reporter) PMID:15338614
- F39H11.1: (Nematoda Life Stage, in situ reporter) PMID:15338614
- lit-1: (Nematoda Life Stage, in situ reporter) PMID:24999833
- ipla-1: (Nematoda Life Stage, immunohistochemistry) PMID:18497747
- msp-142: (Nematoda Life Stage, immunohistochemistry) PMID:15975936
- cap-1: (Nematoda Life Stage, expression assay) PMID:36897576
- hsp-43: (Nematoda Life Stage, immunohistochemistry) PMID:10880338
- wdr-5.1: (Nematoda Life Stage, in situ reporter) PMID:17967446
- aho-3: (Nematoda Life Stage, in situ reporter) PMID:22512337
- aakg-5 (CBS domain-containing protein): (Nematoda Life Stage, in situ reporter) PMID:24516399
- let-607: (Nematoda Life Stage, in situ reporter) PMID:17244357
- msp-46: (Nematoda Life Stage, immunohistochemistry) PMID:15975936
- riok-1: (Nematoda Life Stage, in situ reporter) PMID:24929033
- elp-1: (Nematoda Life Stage, in situ reporter) PMID:19014691
- inx-3: (Nematoda Life Stage, in situ reporter) PMID:19621339
- dhs-21: (Nematoda Life Stage, in situ reporter) PMID:11997343
- prps-1: (Nematoda Life Stage, in situ reporter) PMID:15338614
- dyn-1: (Nematoda Life Stage, immunohistochemistry) PMID:9802908
- nprt-1: (Nematoda Life Stage, in situ reporter) PMID:15338614
- fkh-7: (Nematoda Life Stage, in situ reporter) PMID:23586691
- hsp-25: (Nematoda Life Stage, immunohistochemistry) PMID:10734099
- uggt-1 (UDP-Glucose Glycoprotein glucosylTransferase): (Nematoda Life Stage, in situ reporter) PMID:32885150
- lat-1: (Nematoda Life Stage, in situ reporter) PMID:15338614
- nlp-18 (Neuropeptide-Like Protein): (Nematoda Life Stage, in situ reporter) PMID:11717458
- mrpl-28: (larva Ce, in situ reporter) PMID:20226563; (adult Ce, in situ reporter) PMID:20226563
- sdhb-1: (Nematoda Life Stage, in situ reporter) PMID:15338614
- F38A1.8: (Nematoda Life Stage, in situ reporter) PMID:15338614
- ppk-1: (Nematoda Life Stage, in situ reporter) PMID:17475243; (Nematoda Life Stage, in situ reporter) PMID:18037397
- mir-71: (Nematoda Life Stage, in situ reporter) PMID:18981266; (all stages Ce, in situ reporter) PMID:20226079
- ufm-1: (Nematoda Life Stage, in situ reporter) PMID:15338614
- dgn-1: (Nematoda Life Stage, in situ reporter) PMID:16611689
- cest-31: (Nematoda Life Stage, in situ reporter) PMID:15338614
- msp-76: (Nematoda Life Stage, immunohistochemistry) PMID:15975936
- exc-5: (Nematoda Life Stage, in situ reporter) PMID:19540360
- mcp-1 (GDP-D-glucose phosphorylase 1): (Nematoda Life Stage, in situ reporter) PMID:21507950
- rbpl-1: (Nematoda Life Stage, in situ reporter) PMID:23536819
- jun-1: (Nematoda Life Stage, in situ reporter) PMID:17244357; (Nematoda Life Stage, in situ reporter) PMID:23586691; 1 more
- mir-359: (Nematoda Life Stage, in situ reporter) PMID:18981266
- aakg-3: (Nematoda Life Stage, in situ reporter) PMID:17848203
- cdc-42: (Nematoda Life Stage, in situ reporter) PMID:30726159
- hinf-1 (C2H2-type domain-containing protein): (Nematoda Life Stage, in situ reporter) PMID:15338614
- par-3: (Nematoda Life Stage, immunohistochemistry) PMID:15151982
- smo-1: (Nematoda Life Stage, in situ reporter) PMID:15466489; (Nematoda Life Stage, in situ reporter) PMID:15338614
- pqn-21: (Nematoda Life Stage, in situ reporter) PMID:23586691
- cas-1: (Nematoda Life Stage, immunohistochemistry) PMID:22623720
- vha-7 (V-type proton ATPase 116 kDa subunit a 4): (Nematoda Life Stage, RNA in situ) PMID:11110798
- duxl-1: (Nematoda Life Stage, in situ reporter) PMID:17244357
- tth-1: (adult Ce, immunohistochemistry) PMID:15269284; (larva Ce, immunohistochemistry) PMID:15269284
- ndx-1: (Nematoda Life Stage, in situ reporter) PMID:17848203; (Nematoda Life Stage, in situ reporter) PMID:21611156
- cyd-1: (Nematoda Life Stage, in situ reporter) PMID:10518501
- mir-240: (Nematoda Life Stage, in situ reporter) PMID:18981266
- eri-1: (Nematoda Life Stage, in situ reporter) PMID:14961122
- gsr-1: (Nematoda Life Stage, in situ reporter) PMID:27117030
- mct-6: (Nematoda Life Stage, in situ reporter) PMID:15338614
- msp-29: (Nematoda Life Stage, immunohistochemistry) PMID:15975936
- trd-1: (L3 larva Ce, in situ reporter) PMID:25493563; (L4 larva Ce, in situ reporter) PMID:25493563; 1 more
- flcn-1: (Nematoda Life Stage, in situ reporter) PMID:23566034
- alg-2 (Protein argonaute-1): (Nematoda Life Stage, expression assay) PMID:36790166; (Nematoda Life Stage, in situ reporter) PMID:22448270
- ing-3: (Nematoda Life Stage, in situ reporter) PMID:19015549
- adss-1 (Adenylosuccinate synthetase): (Nematoda Life Stage, in situ reporter) PMID:15338614
- gid-1: (Nematoda Life Stage, in situ reporter) PMID:15338614
- cccp-1 (CARD domain-containing protein): (Nematoda Life Stage, in situ reporter) PMID:24698274
- pezo-1 (Piezo-type mechanosensitive ion channel component 1): (Nematoda Life Stage, in situ reporter) PMID:34854875; (all stages Ce, expression assay) PMID:32490809
- nfya-2: (Nematoda Life Stage, in situ reporter) PMID:17574230
- rpn-8: (Nematoda Life Stage, in situ reporter) PMID:15338614
- frm-4: (Nematoda Life Stage, in situ reporter) PMID:15338614
- pcm-1 (Protein-L-isoaspartate O-methyltransferase): (Nematoda Life Stage, in situ reporter) PMID:18977240
- pptr-1: (Nematoda Life Stage, in situ reporter) PMID:19249087
- ger-1: (Nematoda Life Stage, in situ reporter) PMID:17244357
- cgef-1: (Nematoda Life Stage, in situ reporter) PMID:19540360
- msp-36: (Nematoda Life Stage, immunohistochemistry) PMID:15975936
- unc-32: (Nematoda Life Stage, in situ reporter) PMID:7581455
- ags-3: (Nematoda Life Stage, in situ reporter) PMID:21832186
- emb-9: (Nematoda Life Stage, immunohistochemistry) PMID:9166416; (Nematoda Life Stage, in situ reporter) PMID:15338614; 1 more
- srbc-58: (Nematoda Life Stage, in situ reporter) PMID:15338614
- srgp-1: (Nematoda Life Stage, in situ reporter) PMID:21170032; (Nematoda Life Stage, immunohistochemistry) PMID:21059849
- paa-1: (Nematoda Life Stage, in situ reporter) PMID:15338614
- ins-15: (Nematoda Life Stage, in situ reporter) PMID:23539137
- msp-77: (Nematoda Life Stage, immunohistochemistry) PMID:15975936
- pat-6: (Nematoda Life Stage, immunohistochemistry) PMID:12781130
- lin-3: (Nematoda Life Stage, in situ reporter) PMID:10074449
- nhr-178: (Nematoda Life Stage, in situ reporter) PMID:17244357
- ins-21: (Nematoda Life Stage, in situ reporter) PMID:23539137
- rpn-10: (Nematoda Life Stage, in situ reporter) PMID:26828939
- let-413: (Nematoda Life Stage, immunohistochemistry) PMID:10878806; (Nematoda Life Stage, in situ reporter) PMID:19109941
- uaf-2: (Nematoda Life Stage, in situ reporter) PMID:15338614
- swt-3: (adult Ce, RNA in situ) PMID:32550352
- hel-1: (Nematoda Life Stage, in situ reporter) PMID:15338614
- mir-786: (Nematoda Life Stage, in situ reporter) PMID:18981266
- tat-2: (Nematoda Life Stage, in situ reporter) PMID:19662161; (Nematoda Life Stage, in situ reporter) PMID:22438816; 1 more
- T26E3.4: (adult Ce, in situ reporter) PMID:20226563; (larva Ce, in situ reporter) PMID:20226563
- scd-1: (Nematoda Life Stage, in situ reporter) PMID:15338614
- rskn-2: (Nematoda Life Stage, in situ reporter) PMID:15338614
- ham-3: (Nematoda Life Stage, in situ reporter) PMID:15338614
- itx-1: (Nematoda Life Stage, in situ reporter) PMID:21055481
- M04F3.4: (Nematoda Life Stage, in situ reporter) PMID:15338614
- imph-1: (Nematoda Life Stage, in situ reporter) PMID:15338614
- fubl-1: (Nematoda Life Stage, in situ reporter) PMID:15338614
- F42A10.5: (adult Ce, in situ reporter) PMID:20226563; (larva Ce, in situ reporter) PMID:20226563
- prkl-1: (Nematoda Life Stage, in situ reporter) PMID:24098140
- nck-1: (Nematoda Life Stage, in situ reporter) PMID:21443870
- mec-15: (Nematoda Life Stage, in situ reporter) PMID:19652181
- vrk-1 (Serine/threonine-protein kinase VRK1): (Nematoda Life Stage, in situ reporter) PMID:17174523
- sup-21 (tRNA-Trp): (adult Ce, in situ reporter) PMID:27560950; (L4 larva Ce, in situ reporter) PMID:27560950
- nhr-6 (Nuclear hormone receptor family member nhr-6): (Nematoda Life Stage, in situ reporter) PMID:14738886
- vps-18: (Nematoda Life Stage, in situ reporter) PMID:18923146
- T07F8.4: (Nematoda Life Stage, in situ reporter) PMID:17244357
- eif-6: (Nematoda Life Stage, in situ reporter) PMID:15338614
- nuo-2: (Nematoda Life Stage, in situ reporter) PMID:15338614
- nape-2: (Nematoda Life Stage, RNA in situ) PMID:27602485
- clec-223: (Nematoda Life Stage, RNA in situ) PMID:16854972
- unc-87: (Nematoda Life Stage, in situ reporter) PMID:25717181
- ceh-45: (Nematoda Life Stage, in situ reporter) PMID:17244357
- F36D3.4: (Nematoda Life Stage, RNA in situ) PMID:16854972
- eif-3.E: (Nematoda Life Stage, in situ reporter) PMID:15338614
- ZK813.3: (Nematoda Life Stage, in situ reporter) PMID:11997343; (Nematoda Life Stage, RNA in situ) PMID:16854972
- sup-28: (L4 larva Ce, in situ reporter) PMID:27560950; (adult Ce, in situ reporter) PMID:27560950
- yop-1: (Nematoda Life Stage, in situ reporter) PMID:21611156; (Nematoda Life Stage, in situ reporter) PMID:15338614
- C30F12.2: (Nematoda Life Stage, in situ reporter) PMID:15338614
- ins-3: (Nematoda Life Stage, in situ reporter) PMID:23539137
- msp-65: (Nematoda Life Stage, immunohistochemistry) PMID:15975936
- utx-1 (JmjC domain-containing protein): (Nematoda Life Stage, immunohistochemistry) PMID:22570628
- hmg-1.2: (Nematoda Life Stage, in situ reporter) PMID:15338614
- inx-13: (Nematoda Life Stage, in situ reporter) PMID:19621339
- msp-64: (Nematoda Life Stage, immunohistochemistry) PMID:15975936
- F26A3.7: (Nematoda Life Stage, in situ reporter) PMID:17244357
- rpt-5: (Nematoda Life Stage, in situ reporter) PMID:15338614
- kin-19: (Nematoda Life Stage, in situ reporter) PMID:15338614
- pitr-3 (Phosphate transporter): (Nematoda Life Stage, in situ reporter) PMID:15338614
- cwc-15: (Nematoda Life Stage, in situ reporter) PMID:21611156
- gon-14: (Nematoda Life Stage, in situ reporter) PMID:15133127
- cacn-1 (Splicing factor Cactin): (Nematoda Life Stage, in situ reporter) PMID:20188721
- T01H3.3: (Nematoda Life Stage, in situ reporter) PMID:11997343
- msp-59: (Nematoda Life Stage, immunohistochemistry) PMID:15975936
- div-1: (Nematoda Life Stage, in situ reporter) PMID:29775245
- let-2: (Nematoda Life Stage, immunohistochemistry) PMID:9166416
- dpy-23: (Nematoda Life Stage, RNA in situ) PMID:27602485
- atp-2: (Nematoda Life Stage, in situ reporter) PMID:15338614
- cox-6C: (adult Ce, in situ reporter) PMID:20226563; (elongating embryo Ce, in situ reporter) PMID:20226563; 1 more
- phy-2: (Nematoda Life Stage, in situ reporter) PMID:15781453
- sma-1: (L4 larva Ce, in situ reporter) PMID:30091661; (adult Ce, in situ reporter) PMID:30091661
- vps-32.1: (Nematoda Life Stage, in situ reporter) PMID:15338614; (Nematoda Life Stage, immunohistochemistry) PMID:19432559
- catp-6 (Cation-transporting ATPase 13A3;Cation-transporting P-type ATPase N-terminal domain-containing protein;putative cation-transporting ATPase catp-6): (Nematoda Life Stage, expression assay) PMID:29547664; (Nematoda Life Stage, in situ reporter) PMID:24130856
- unc-73: (Nematoda Life Stage, in situ reporter) PMID:16140983; (Nematoda Life Stage, in situ reporter) PMID:19540360
- cdh-4: (Nematoda Life Stage, in situ reporter) PMID:16480708; (Nematoda Life Stage, in situ reporter) PMID:18328472
- ephx-1: (Nematoda Life Stage, in situ reporter) PMID:19540360; (Nematoda Life Stage, in situ reporter) PMID:15338614
- pas-5: (Nematoda Life Stage, in situ reporter) PMID:21930893
- mir-252: (Nematoda Life Stage, in situ reporter) PMID:18981266
- nipi-3: (Nematoda Life Stage, in situ reporter) PMID:15338614
- unc-129: (Nematoda Life Stage, in situ reporter) PMID:9685266
- pdhb-1: (Nematoda Life Stage, in situ reporter) PMID:15338614
- wee-1.3: (adult Ce, in situ reporter) PMID:25298536
- msp-52: (Nematoda Life Stage, immunohistochemistry) PMID:15975936
- zipt-17: (Nematoda Life Stage, in situ reporter) PMID:15338614
- msp-74: (Nematoda Life Stage, immunohistochemistry) PMID:15975936
- cls-1: (Nematoda Life Stage, in situ reporter) PMID:15338614
- pak-1: (Nematoda Life Stage, in situ reporter) PMID:9535804
- ins-4: (Nematoda Life Stage, in situ reporter) PMID:23539137
- soc-2: (Nematoda Life Stage, in situ reporter) PMID:15338614
- ddl-1: (Nematoda Life Stage, in situ reporter) PMID:22265419
- wts-1: (Nematoda Life Stage, in situ reporter) PMID:19605499; (larva Ce, in situ reporter) PMID:19737560; 6 more
- mes-6: (Nematoda Life Stage, in situ reporter) PMID:15338614
- rhr-1: (Nematoda Life Stage, in situ reporter) PMID:15338614
- pad-2: (Nematoda Life Stage, in situ reporter) PMID:15233996
- nhr-21: (L1 larva Ce, in situ reporter) PMID:22901814
- xbx-6 (Protein lifeguard 1-like): (Nematoda Life Stage, in situ reporter) PMID:15338614
- smf-1 (NRAMP-like transporter smf-1): (Nematoda Life Stage, in situ reporter) PMID:19924247
- gvd-1: (adult Ce, in situ reporter) PMID:37310364
- msp-72: (Nematoda Life Stage, immunohistochemistry) PMID:15975936
- apm-3: (Nematoda Life Stage, in situ reporter) PMID:15995364
- pat-12: (Nematoda Life Stage, in situ reporter) PMID:21130760
- nhr-62: (Nematoda Life Stage, in situ reporter) PMID:23935515
- pan-1: (Nematoda Life Stage, in situ reporter) PMID:23682709
- hmgr-1: (Nematoda Life Stage, in situ reporter) PMID:24918786; (Nematoda Life Stage, in situ reporter) PMID:29599115

Further genes annotated to more specific terms (1):
glb-12
